# RP11-383G6.3

Organism: Homo sapiens
Source: miEAA, NPInter mature

microRNAs (1):
hsa-miR-106a-3p
